Organism: Pseudomonas aeruginosa PAO1
Source: Gene Ontology annotations
Aspect: biological process
Evidence codes: EXP inferred from experiment; IBA biological aspect of ancestor; IDA direct assay; IEA electronic annotation; IEP expression pattern; IMP mutant phenotype

Genes annotated directly (29):
- algB (two-component response regulator AlgB): involved in, IMP PMID:1738315; IBA
- algR (alginate biosynthesis regulatory protein AlgR): involved in, EXP PMID:15317771; EXP PMID:18178737
- algU (RNA polymerase sigma factor AlgU): involved in, IEP PMID:11807066; IEP PMID:14645293
- argR (transcriptional regulator ArgR): involved in, EXP PMID:10464217; EXP PMID:9286981
- cueR (protein CueR): involved in, IMP PMID:20233934; IEA; IBA
- cysB (transcriptional regulator CysB): involved in, IDA PMID:20370820
- dnr (transcriptional regulator Dnr): involved in, IEP PMID:19477902
- eraR (response regulator EraR): involved in, IMP PMID:12686116
- eraS (sensor kinase EraS): involved in, IMP PMID:12686116
- exsC (exoenzyme S synthesis protein ExsC): involved in, IMP PMID:15225323
- gbdR (protein GbdR): involved in, EXP PMID:19103776; IEP PMID:19103776
- himA (integration host factor subunit alpha): involved in, IEP PMID:8051019; IBA
- lasR (transcriptional regulator LasR): involved in, IEP PMID:12076794; IDA PMID:9150205
- mexT (transcriptional regulator MexT): involved in, IMP PMID:10515918; EXP PMID:19846594
- mvaT (transcriptional regulator MvaT): involved in, EXP PMID:15528665
- PA2206 (transcriptional regulator): involved in, EXP PMID:23382903
- PA2780 (hypothetical protein): involved in, EXP PMID:24497189; IDA PMID:24497189
- PA3689 (transcriptional regulator): involved in, IEA; IBA
- PA4878 (transcriptional regulator): involved in, IDA PMID:22730129
- PA5324 (transcriptional regulator): involved in, IMP PMID:24465209
- phoB (two-component response regulator PhoB): involved in, IEP PMID:16238634
- psrA (transcriptional regulator PsrA): involved in, IMP PMID:16428760
- ptxR (HTH-type transcriptional regulator PtxR): involved in, IDA PMID:22844393
- pvdS (extracytoplasmic-function sigma-70 factor): involved in, IDA PMID:11222621
- rhlR (transcriptional regulator RhlR): involved in, IEP PMID:11053384; EXP PMID:11359576; IEA
- rocA1 (two-component response regulator RocA1): involved in, IMP PMID:15659157
- toxR (transcriptional regulator ToxR): involved in, IDA PMID:3031589
- vfr (cAMP-regulatory protein): involved in, IDA PMID:20494996; IEA
- vqsM (HTH-type transcriptional regulator VqsM): involved in, EXP PMID:25034696; IEP PMID:25034696

Genes annotated directly: involved in, IBA (28):
acoR, cbrB, fleQ, fleR, himD, hupB, mifR, ntrC, PA1050, PA1196, PA1335, PA1663, PA1915, PA1945, PA2005, PA2354, PA2359, PA2449, PA2665, PA2718, PA3932, PA3940, PA4021, PA5166, PA5348,
phhR, pilR, rtcR

Genes annotated directly: involved in, IEA (26):
pcaQ, anr, PA0477, PA2276, PA2121, rpoN, PA1380, PA3347, pcaR, PA2797, PA0272, amgR, PA2047, kdpE, qscR, PA4902, pchR, creB, fis, PA2834, PA5189, PA2551, PA1223, nosR, PA1399,
PA3321

Further genes annotated to more specific terms (3):
- exsA (exoenzyme S transcriptional regulator ExsA)
- PA0799 (helicase)
- PA3308 (RNA polymerase-associated protein RapA)

GO term: positive regulation of DNA-templated transcription
Any process that activates or increases the frequency, rate or extent of cellular DNA-templated transcription.
Identifier: GO:0045893
Synonyms: positive regulation of cellular transcription, DNA-dependent; positive regulation of transcription, DNA-dependent; positive regulation of transcription, DNA-templated; up regulation of transcription, DNA-dependent; up-regulation of transcription, DNA-dependent; upregulation of transcription, DNA-dependent
Parent terms: is a regulation of DNA-templated transcription; is a positive regulation of RNA biosynthetic process
Regulates: positively regulates DNA-templated transcription
Child terms with annotated genes: positive regulation of transcription by RNA polymerase II (2); positive regulation of DNA-templated transcription initiation (1)
